Organism: Bos taurus
Source: Gene Ontology annotations
Aspect: molecular function
Evidence codes: IBA biological aspect of ancestor; IEA electronic annotation; ISS sequence or structural similarity

Genes annotated directly (12):
- CARF (calcium responsive transcription factor): enables, IEA; ISS
- NFYA (nuclear transcription factor Y subunit alpha): contributes to, IEA | enables, IEA
- NFE2L1 (NFE2 like bZIP transcription factor 1): enables, ISS PMID:10601325; ISS PMID:11342101; ISS PMID:20385086; ISS PMID:22586274
- TCF21 (transcription factor 21): enables, ISS; IEA
- DBP (D-box binding PAR bZIP transcription factor): enables, IEA; ISS
- GMEB1 (glucocorticoid modulatory element binding protein 1): enables, IEA; IBA
- CEBPA (CCAAT enhancer binding protein alpha): enables, IEA; ISS (has input UniProtKB:Q60994)
- ZNF750 (zinc finger protein 750): enables, ISS; IBA; IEA
- MEF2A (myocyte enhancer factor 2A): enables, ISS; IEA
- TFAP2A (transcription factor AP-2 alpha): enables, ISS; IBA
- STAT5B (signal transducer and activator of transcription 5B): enables, IEA; ISS
- POU4F2 (POU class 4 homeobox 2): enables, ISS; IEA

Genes annotated directly: enables, IEA (225):
ALX1, AR, ARNT2, ARX, ASCL2, ATF2, ATF6, ATMIN, BACH1, BARHL1, BARHL2, BHLHA15, CASZ1, CDC5L, CDX4, CEBPB, CEBPE, CEBPG, CLOCK, CREB3, CREB3L2, CREBRF, CSRNP3, CTCFL, DLX2,
DMRT1, DMRT2, E2F1, E2F4, E2F5, E4F1, EBF1, EBF4, EGR2, EHF, ELF1, ELF3, ELF4, ELK1, ELK3, ELK4, ESR1, ESRRG, ETS1, ETV4, ETV5, FOS, FOSB, FOSL2, FOXC1,
FOXC2, FOXD2, FOXF1, FOXF2, FOXJ1, FOXJ2, FOXO3, FOXP3, FOXR1, GABPA, GATA1, GATA2, GATA4, GBX2, GCM1, GCM2, GLI2, GLIS1, GLIS2, GRHL1, GSX1, HAND1, HAND2, HEYL, HIF1A,
HINFP, HNF4A, HOXA1, HOXA10, HOXA13, HOXA7, HOXB1, HOXB2, HOXB5, HOXB7, HOXC11, HOXC13, HOXD10, HOXD13, HOXD3, IRF1, IRF4, IRF5, IRX3, JUN, JUNB, JUND, KLF4, KLF6, KMT2D,
LEF1, LHX2, LHX3, LITAF, MAF, MAFA, MAFF, MAFG, MEF2B, MEIS2, MESP1, MITF, MIXL1, MLXIP, MLXIPL, MSGN1, MYB, MYBL1, MYC, MYCN, MYF5, MYOG, NANOG, NEUROD1, NEUROD2,
NEUROD6, NEUROG3, NFAT5, NFATC3, NFE2L2, NFIA, NFIC, NFKB2, NFYB, NHLH1, NHLH2, NKX2-2, NKX2-6, NKX2-8, NKX6-3, NPAS4, NR1H3, NR1H4, NR1I2, NR1I3, NR2E1, NR2E3, NR3C1, NR4A3, NR6A1,
NRL, ONECUT3, OTX1, PAX1, PAX5, PHOX2A, PHOX2B, PITX3, PLAG1, PLAGL2, POU1F1, POU2F3, POU4F1, POU4F3, PRDM12, PRDM2, PROX1, PTF1A, Q09YL7, RAX, RAX2, RBPJ, RBPJL, REL, RELA,
RFX5, RFX6, RORB, RXRB, SCX, SIX1, SIX2, SIX3, SIX4, SIX5, SMAD1, SMAD2, SMAD3, SOX1, SOX30, SOX9, SP1, SPIB, SREBF1, SREBF2, SRF, STAT3, STAT6, TBX20, TBX21,
TCF12, TFAP2C, TFCP2, TFE3, TFEB, THAP11, TLX1, TLX2, TP63, TWIST1, USF1, USF3, VEZF1, WT1, YY1, ZBED4, ZNF175, ZNF212, ZNF300, ZNF395, ZNF555, ZNF613, ZNF639, ZNF76, ZSCAN21

Genes annotated directly: enables, IBA; IEA (14):
PBX3, RREB1, UBP1, GRHL2, MEIS1, TFAP2E, PBX1, MEIS3, SOX12, ALX4, FOXH1, SOX21, SOX17, ATF5

Genes annotated directly: enables, IBA (19):
- ATF4 (activating transcription factor 4)
- DDIT3 (DNA damage inducible transcript 3)
- FEZF1 (FEZ family zinc finger 1)
- G3N1X6
- GRHL3 (grainyhead like transcription factor 3)
- LOC781679 (transcription factor SOX-3)
- NKRF (NFKB repressing factor)
- PBX4 (PBX homeobox 4)
- REPIN1 (replication initiator 1)
- SOX11 (SRY-box transcription factor 11)
- SOX14 (SRY-box transcription factor 14)
- SOX15 (SRY-box transcription factor 15)
- SOX7 (SRY-box transcription factor 7)
- SRY (sex determining region Y)
- TFAP2D (transcription factor AP-2 delta)
- ZFY (zinc finger protein, Y-linked)
- ZNF276 (zinc finger protein 276)
- ZNF579 (zinc finger protein 579)
- ZNF580 (zinc finger protein 580)

Genes annotated directly: contributes to, IEA (6):
ATF6B, E2F2, E2F3, RFXAP, TCF15, TFDP2

Genes annotated directly: enables, ISS (7):
FOXO1 HSF1 IKZF3 MEF2C NR4A1 NR4A2 ZFX

GO term: DNA-binding transcription activator activity, RNA polymerase II-specific
A DNA-binding transcription factor activity that activates or increases transcription of specific gene sets transcribed by RNA polymerase II.
Identifier: GO:0001228
Synonyms: RNA polymerase II transcription regulatory region sequence-specific DNA binding transcription factor activity involved in positive regulation of transcription; transcriptional activator activity, RNA polymerase II transcription regulatory region sequence-specific DNA binding
Parent terms: is a DNA-binding transcription factor activity, RNA polymerase II-specific; is a DNA-binding transcription activator activity
